Disease: benign recurrent intrahepatic cholestasis 2
Species: Xenopus laevis
Database: Alliance of Genome Resources disease annotations
Description: A benign recurrent intrahepatic cholestasis characterized by autosomal recessive inheritance that has material basis in mutation in the ABCB11 gene on chromosome 2q31.
Identifier: DOID:0070232
Synonyms: benign recurrent intrahepatic cholestasis 2 (BRIC2); benign recurrent intrahepatic cholestasis type 2; BRIC2; BRIC type 2
Parent terms: is a autosomal recessive disease; is a benign recurrent intrahepatic cholestasis
Evidence codes: IEA electronic annotation

Associated genes (1):
- abcb11.2.S (ATP binding cassette subfamily B member 11, gene 2 S homeolog): implicated via orthology, IEA based on ABCB11 (Hsa)
